negative regulation of transforming growth factor beta1 production
Macaca mulatta, Gene Ontology annotations

Any process that stops, prevents, or reduces the frequency, rate, or extent of production of transforming growth factor-beta1.

Identifier: GO:0032911
Synonyms: down regulation of transforming growth factor-beta1 production; down-regulation of transforming growth factor-beta1 production; downregulation of transforming growth factor-beta1 production; negative regulation of TGF-B1 production; negative regulation of TGFB1 production; negative regulation of transforming growth factor-beta1 production
Parent terms: is a regulation of transforming growth factor beta1 production; is a negative regulation of transforming growth factor beta production
Regulates: negatively regulates transforming growth factor beta1 production
Aspect: biological process
Evidence codes: IBA biological aspect of ancestor; IEA electronic annotation

Genes annotated directly (1):
- TYROBP (transmembrane immune signaling adaptor TYROBP): involved in, IBA

Genes annotated directly: involved in, IEA (4):
- FURIN (furin, paired basic amino acid cleaving enzyme)
- TSKU (tsukushi, small leucine rich proteoglycan)
- LAPTM4B (lysosomal protein transmembrane 4 beta)
- GATA6 (GATA binding protein 6)
